# Glial cell, Blood

Organism: Homo sapiens
Source: CellMarker 2.0
Tissue: Blood
Condition: normal

Marker genes (1):
- GFAP (glial fibrillary acidic protein): experiment (PMID 33931730)

Cell Ontology: CL:0000125
Papers: A missense variant in NDUFA6 confers schizophrenia risk by affecting YY1 binding and NAGA expression. Molecular psychiatry 2021 (PMID 33931730)
